Set: Olanzapine
Species: Homo sapiens
Database: Enrichr library MAGMA Drugs and Diseases
Set type: genes mapped to variants associated with a trait
Resource: https://github.com/nybell/drugsets/tree/main/DATA/GENESETS

Genes (90):
GCG, GFER, ANKK1, GABRP, HTR5A, CYP3A5, DRD2, CYP1A1, CYP2C9, CHRM3, CNR1, CHAT, GIPR, GABRG1, FMO3, CYP3A4, HTR1D, HTR6, HTR2B, DRD5, TBC1D1, ADRA2C, CCKBR, EPM2A, CHRM2,
HTR1F, ADRB1, GSTM3, HRH4, GABRA1, HTR1A, ADRB3, GABRB3, CHRM4, IL1A, HTR1B, HRH1, FMO1, PMCH, GABRG2, CHRM5, EIF2AK4, CHRM1, PPARG, GABRB1, GABRA4, RABEP1, SV2C, COMT, GABRQ,
GABRA5, LEP, GABRB2, SH2B1, GABRE, DRD3, FAAH, ADRA1A, ADRA2A, AHR, SLC6A4, ATP1A2, CYP3A43, HTR2C, ADRB2, HRH2, ADRA2B, HTR2A, BDNF, GAA, RGS4, UGT1A1, DRD1, GLP1R, MTHFR,
SPOPL, GABRD, MC4R, HTR7, GABRA6, GABRA2, DRD4, GABRA3, GABRG3, HTR3A, GNB3, ADRA1B, TPMT, ABCB1, HTR1E
